Organism: Homo sapiens
Source: Human Phenotype Ontology gene annotations

Genes with this phenotype in their diseases (66):
- SPINK5 (serine peptidase inhibitor Kazal type 5): Netherton syndrome (OMIM:256500, 3/7)
- OSBPL2 (oxysterol binding protein like 2): dyschromatosis, ichthyosis, deafness, and atopic disease (OMIM:621400, 2/2)
- RSPH9 (radial spoke head component 9): Primary ciliary dyskinesia (ORPHA:244, frequent); primary ciliary dyskinesia 12 (OMIM:612650, 20/22)
- TTC12 (tetratricopeptide repeat domain 12): ciliary dyskinesia, primary, 45 (OMIM:618801); Primary ciliary dyskinesia (ORPHA:244, frequent)
- DNAH9 (dynein axonemal heavy chain 9): ciliary dyskinesia, primary, 40 (OMIM:618300, 4/4); Primary ciliary dyskinesia (ORPHA:244, frequent)
- ODAD3 (outer dynein arm docking complex subunit 3): Primary ciliary dyskinesia (ORPHA:244, frequent)
- DAW1 (dynein assembly factor with WD repeats 1): Primary ciliary dyskinesia (ORPHA:244, frequent)
- DNAH7 (dynein axonemal heavy chain 7): Primary ciliary dyskinesia (ORPHA:244, frequent)
- HYDIN (HYDIN axonemal central pair apparatus protein): Primary ciliary dyskinesia (ORPHA:244, frequent); primary ciliary dyskinesia 5 (OMIM:608647, 9/9)
- ODAD2 (outer dynein arm docking complex subunit 2): primary ciliary dyskinesia 23 (OMIM:615451, 5/12); Primary ciliary dyskinesia (ORPHA:244, frequent)
- TAP2 (transporter 2, ATP binding cassette subfamily B member): MHC CLASS I DEFICIENCY 2 (OMIM:620813, 2/3)
- OFD1 (OFD1 centriole and centriolar satellite protein): Primary ciliary dyskinesia (ORPHA:244, frequent)
- DNAAF2 (dynein axonemal assembly factor 2): Primary ciliary dyskinesia (ORPHA:244, frequent)
- OSTM1 (osteoclastogenesis associated transmembrane protein 1): Autosomal recessive malignant osteopetrosis (ORPHA:667, very frequent)
- DNAAF1 (dynein axonemal assembly factor 1): Primary ciliary dyskinesia (ORPHA:244, frequent)
- SLC29A3 (solute carrier family 29 member 3): H syndrome (ORPHA:168569, occasional)
- DNAL1 (dynein axonemal light chain 1): Primary ciliary dyskinesia (ORPHA:244, frequent); primary ciliary dyskinesia 16 (OMIM:614017, 3/3)
- CFAP74 (cilia and flagella associated protein 74): Primary ciliary dyskinesia (ORPHA:244, frequent)
- FOXJ1 (forkhead box J1): Primary ciliary dyskinesia (ORPHA:244, frequent); ciliary dyskinesia, primary, 43 (OMIM:618699, 6/6)
- TM2D3 (TM2 domain containing 3): neurocardiorenal malformation syndrome (OMIM:621379, 1/1)
- BRWD1 (bromodomain and WD repeat domain containing 1): Primary ciliary dyskinesia (ORPHA:244, frequent); ciliary dyskinesia, primary, 51 (OMIM:620438, 3/3)
- CCNO (cyclin O): Primary ciliary dyskinesia (ORPHA:244, frequent)
- DRC4 (dynein regulatory complex subunit 4): primary ciliary dyskinesia 33 (OMIM:616726); Primary ciliary dyskinesia (ORPHA:244, frequent)
- MCIDAS (multiciliate differentiation and DNA synthesis associated cell cycle protein): Primary ciliary dyskinesia (ORPHA:244, frequent); ciliary dyskinesia, primary, 42 (OMIM:618695)
- DRC2 (dynein regulatory complex subunit 2): Primary ciliary dyskinesia (ORPHA:244, frequent)
- STK36 (serine/threonine kinase 36): Primary ciliary dyskinesia (ORPHA:244, frequent)
- RPGR (retinitis pigmentosa GTPase regulator): Primary ciliary dyskinesia (ORPHA:244, frequent)
- RSPH3 (radial spoke head 3): primary ciliary dyskinesia 32 (OMIM:616481, 5/5); Primary ciliary dyskinesia (ORPHA:244, frequent)
- CFAP221 (cilia and flagella associated protein 221): Primary ciliary dyskinesia (ORPHA:244, frequent)
- CLXN (calaxin): Primary ciliary dyskinesia (ORPHA:244, frequent)
- NME5 (NME/NM23 family member 5): Primary ciliary dyskinesia (ORPHA:244, frequent)
- GAS2L2 (growth arrest specific 2 like 2): Primary ciliary dyskinesia (ORPHA:244, frequent)
- SPAG1 (sperm associated antigen 1): Primary ciliary dyskinesia (ORPHA:244, frequent)
- CCDC40 (coiled-coil domain 40 molecular ruler complex subunit): Primary ciliary dyskinesia (ORPHA:244, frequent)
- DNAAF4 (dynein axonemal assembly factor 4): Primary ciliary dyskinesia (ORPHA:244, frequent); primary ciliary dyskinesia 25 (OMIM:615482, 2/12)
- ALG12 (ALG12 alpha-1,6-mannosyltransferase): ALG12-CDG (ORPHA:79324, frequent)
- DNAAF5 (dynein axonemal assembly factor 5): Primary ciliary dyskinesia (ORPHA:244, frequent)
- DNAAF11 (dynein axonemal assembly factor 11): Primary ciliary dyskinesia (ORPHA:244, frequent)
- CFAP298 (cilia and flagella associated protein 298): Primary ciliary dyskinesia (ORPHA:244, frequent)
- NLRP1 (NLR family pyrin domain containing 1): corneal intraepithelial dyskeratosis-palmoplantar hyperkeratosis-laryngeal dyskeratosis syndrome (OMIM:615225, 1/1)
- DRC1 (dynein regulatory complex subunit 1): Primary ciliary dyskinesia (ORPHA:244, frequent)
- TCIRG1 (T cell immune regulator 1, ATPase H+ transporting V0 subunit a3): Autosomal recessive malignant osteopetrosis (ORPHA:667, very frequent)
- LRRC56 (leucine rich repeat containing 56): Primary ciliary dyskinesia (ORPHA:244, frequent)
- ZMYND10 (zinc finger MYND-type containing 10): Primary ciliary dyskinesia (ORPHA:244, frequent)
- DNAJB13 (DnaJ heat shock protein family (Hsp40) member B13): primary ciliary dyskinesia 34 (OMIM:617091, 3/3); Primary ciliary dyskinesia (ORPHA:244, frequent)
- DNAI1 (dynein axonemal intermediate chain 1): primary ciliary dyskinesia 1 (OMIM:244400); Primary ciliary dyskinesia (ORPHA:244, frequent)
- TNFSF11 (TNF superfamily member 11): Autosomal recessive malignant osteopetrosis (ORPHA:667, very frequent)
- SASH3 (SAM and SH3 domain containing 3): immunodeficiency 102 (OMIM:301082, 1/1)
- DNAH1 (dynein axonemal heavy chain 1): ciliary dyskinesia, primary, 37 (OMIM:617577, 1/1); Primary ciliary dyskinesia (ORPHA:244, frequent)
- CFAP300 (cilia and flagella associated protein 300): Primary ciliary dyskinesia (ORPHA:244, frequent)
- NEK10 (NIMA related kinase 10): Primary ciliary dyskinesia (ORPHA:244, frequent)
- CCDC39 (coiled-coil domain 39 molecular ruler complex subunit): Primary ciliary dyskinesia (ORPHA:244, frequent)
- DNAAF6 (dynein axonemal assembly factor 6): Primary ciliary dyskinesia (ORPHA:244, frequent)
- DNAH5 (dynein axonemal heavy chain 5): Primary ciliary dyskinesia (ORPHA:244, frequent)
- DNAAF19 (dynein axonemal assembly factor 19): Primary ciliary dyskinesia (ORPHA:244, frequent); primary ciliary dyskinesia 17 (OMIM:614679, 4/11)
- DNAAF3 (dynein axonemal assembly factor 3): Primary ciliary dyskinesia (ORPHA:244, frequent)
- ODAD4 (outer dynein arm docking complex subunit 4): primary ciliary dyskinesia 35 (OMIM:617092, 3/3); Primary ciliary dyskinesia (ORPHA:244, frequent)
- SNX10 (sorting nexin 10): Autosomal recessive malignant osteopetrosis (ORPHA:667, very frequent)
- DNAI2 (dynein axonemal intermediate chain 2): primary ciliary dyskinesia 9 (OMIM:612444); Primary ciliary dyskinesia (ORPHA:244, frequent)
- CLCN7 (Cl-/H+ antiporter 7): Autosomal recessive malignant osteopetrosis (ORPHA:667, very frequent)
- SPEF2 (sperm flagellar and cilia associated 2): Primary ciliary dyskinesia (ORPHA:244, frequent)
- DNAH11 (dynein axonemal heavy chain 11): Primary ciliary dyskinesia (ORPHA:244, frequent); primary ciliary dyskinesia 7 (OMIM:611884, 2/2)
- ODAD1 (outer dynein arm docking complex subunit 1): Primary ciliary dyskinesia (ORPHA:244, frequent)
- RSPH1 (radial spoke head component 1): Primary ciliary dyskinesia (ORPHA:244, frequent); primary ciliary dyskinesia 24 (OMIM:615481, 10/12)
- NME8 (NME/NM23 family member 8): Primary ciliary dyskinesia (ORPHA:244, frequent)
- RSPH4A (radial spoke head component 4A): primary ciliary dyskinesia 11 (OMIM:612649, 10/12); Primary ciliary dyskinesia (ORPHA:244, frequent)

Further genes annotated to more specific terms (2):
RAG2, RAG1

Phenotype: Chronic rhinitis
Chronic inflammation of the nasal mucosa.
Identifier: HP:0002257
Parent terms: is a Rhinitis
Child terms with annotated genes: Chronic rhinitis due to narrow nasal airway (1); Purulent rhinitis (2)
